Organism: Sus scrofa
Source: Gene Ontology annotations
Aspect: biological process
Evidence codes: IEA electronic annotation

Genes annotated directly (3):
- HSPA8 (heat shock protein family A (Hsp70) member 8): involved in, IEA
- VPS4A (vacuolar protein sorting 4 homolog A): involved in, IEA
- VPS4B (vacuolar protein sorting 4 homolog B): involved in, IEA

GO term: late endosomal microautophagy
The autophagy process by which cytosolic proteins targeted for degradation are tagged with a chaperone and are directly transferred into and degraded in a late endosomal compartment.
Identifier: GO:0061738
Parent terms: is a microautophagy
